Organism: Mus musculus
Source: Mouse Genome Informatics, Mammalian Phenotype annotations of single-gene genotypes

Genes whose perturbation gives this phenotype (4):
- Stra6 (stimulated by retinoic acid gene 6): Stra6<tm1.1Jvli>/Stra6<tm1.1Jvli> PMID:24852372
- Dscam (DS cell adhesion molecule): Dscam<3J>/Dscam<3J> PMID:23300735
- Stk38 (serine/threonine kinase 38): Stk38<em1Flca>/Stk38<em1Flca> PMID:30135513; Stk38<em2Flca>/Stk38<em2Flca> PMID:30135513
- Tgfbi (transforming growth factor, beta induced): Tgfbi<tm1.1Nap>/Tgfbi<tm1.1Nap> PMID:26387839

Further genes annotated to more specific terms (44):
Gnat1, Ncam1, Otx2, Apoe, Asrgl1, Barhl2, Lgr4, Clcn7, Nmnat1, Saxo6, Lama1, Prom1, Nphp4, Trim2, Sirt6, Sema4a, Pomgnt1, Nr2e1, Ppt1, Lrit3, Pou4f2, Sod2, Hkdc1, Fscn2, Rho,
Pfdn5, Fkrp, Taco1, Mcoln1, Prdm13, Large1, Bmp4, Syne2, hug, Rorb, Lhfpl2, Mab21l1, C3ar1, Bhlhe22, Rpl24, Atoh7, Sod1, Prph2, Krd

Phenotype: abnormal retina inner nuclear layer thickness
anomaly in the thickness of the retinal layer that contains the cell bodies of bipolar, horizontal, and amacrine cells
Identifier: MP:0011996
Synonyms: abnormal retinal INL thickness; abnormal retinal inner nuclear layer thickness
Parent terms: is a abnormal retina inner nuclear layer morphology
Child terms with annotated genes: thin retina inner nuclear layer (43); thick retina inner nuclear layer (1)
